# histone reader activity

Organism: Gallus gallus
Source: Gene Ontology annotations
Aspect: molecular function
Evidence codes: IBA biological aspect of ancestor; IEA electronic annotation

A chromatin adaptor activity that brings together a protein and a specific form of histone, either modified by a post-translational modification, or the unmodified form. Histone readers have roles in many processes, including in centromere function or in modulating the accessibility of cis-regulatory regions to the transcription machinery.

Genes annotated directly (3):
- BRD9 (bromodomain containing 9): enables, IBA; IEA
- BRD1 (bromodomain containing 1): enables, IBA; IEA
- BRD3 (bromodomain containing 3): enables, IBA; IEA

Genes annotated directly: enables, IEA (9):
- ATAD2B (ATPase family, AAA domain containing 2B)
- CBX5 (chromobox 5)
- CHD1L (chromodomain helicase DNA binding protein 1 like)
- HDGFRP2 (hepatoma-derived growth factor-related protein 2)
- PHIP (pleckstrin homology domain interacting protein)
- STK38 (serine/threonine kinase 38)
- THAP8 (THAP domain containing 8)
- TP53BP1 (tumor protein p53 binding protein 1)
- YEATS2 (YEATS domain containing 2)

Genes annotated directly: enables, IBA (11):
- BRPF1 (bromodomain and PHD finger containing 1)
- MLLT10 (myeloid/lymphoid or mixed-lineage leukemia; translocated to, 10)
- BRD4 (bromodomain containing 4)
- BRD2 (bromodomain containing 2)
- BRPF3 (bromodomain and PHD finger containing 3)
- MLLT6 (MLLT6, PHD finger domain containing)
- PHF14 (PHD finger protein 14)
- BRD7 (bromodomain containing 7)
- JADE2 (jade family PHD finger 2)
- A0A8V0ZSY5
- JADE1 (jade family PHD finger 1)

Further genes annotated to more specific terms (50):
ATRX, CBX1, CBX2, CBX3, CBX8, CDYL, CHD5, DNMT1, DPF2, FMR1, ING1, ING3, ING4, JARID2, KDM4A, KMT2E, L3MBTL1, L3MBTL2, LRWD1, MLLT3, MORC4, MPHOSPH8, MSH6, MSL3, MTF2,
NCAPD3, NCAPG2, PHF13, PHF19, PHF2, PWP1, PYGO1, RAG2, RNF169, SGF29, SPIN1, SPIN1L, SUV39H2, SUZ12, TAF3, TAF7, TDRD3, TNRC18, TRIM24, TTLL12, UHRF1, UIMC1, YEATS4, ZMYND11, ZMYND8

Identifier: GO:0140566
Synonyms: histone reader
Parent terms: is a chromatin-protein adaptor activity
Child terms with annotated genes: ubiquitin-modified histone reader activity (4); histone H3 reader activity (44); histone H4 reader activity (13); unmodified histone reader activity (1); histone H1 reader activity (3)
